microRNA set: AGPS
Species: Homo sapiens
Database: miEAA, NPInter mature

microRNAs (9):
- hsa-miR-924
- hsa-miR-297
- hsa-miR-627-5p
- hsa-miR-302a-3p
- hsa-miR-1279
- hsa-miR-1182
- hsa-miR-381-3p
- hsa-miR-3163
- hsa-miR-300
